# STRN3

Organism: Homo sapiens
Source: Harmonizome dataset Pathway Commons Protein-Protein Interactions
Set type: interacting protein
Association: protein-protein associations from low-throughput or high-throughput protein-protein interaction data
Measurement: association by data aggregation

striatin, calmodulin binding protein 3.  (NCBI Entrez Gene Database, 29966)

Genes (418):
ACACA, ACSL4, ACSS2, ACTA2, ACTB, ACTG1, ACTN1, AGGF1, AGR2, AIMP1, ALDH18A1, ALYREF, AMBRA1, ANAPC10, ANKLE2, ANPEP, ANXA11, ANXA2, ANXA5, ANXA7, AP1B1, AP3S1, APC, ARB2A, ARCN1,
ARF1, ARFGEF2, ARHGAP1, ARHGDIB, ARRB1, ASAH1, ATP6V1B2, ATP6V1H, BABAM2, BAG6, BICD2, BPNT1, BZW1, BZW2, C11orf58, CACYBP, CALM1, CAMK4, CAND1, CAPG, CAPZA1, CAPZA2, CAPZB, CASP3, CBS,
CCDC22, CCSER2, CCT2, CCT3, CCT4, CCT5, CCT6A, CCT6B, CCT7, CCT8, CD9, CDC37, CDK1, CDK4, CEP170B, CEP192, CEP43, CES2, CFL1, CIZ1, CLTA, CLTC, CLTCL1, CNTROB, COASY,
COG1, COG4, COG6, COL4A5, COPA, COPB1, COPB2, COPG1, COPG2, COPS2, COPS3, COPS4, COPS5, COPS6, COPS7A, COPS7B, COPS8, COPZ1, CPAP, CREB3L2, CSE1L, CTNNB1, CTTNBP2, CTTNBP2NL, CUL2,
CUL3, CUL4A, CYFIP1, DCAF7, DCTN2, DEFA1, DNAAF5, DNAJA2, DNM2, DRG1, DSTN, DTYMK, DYNC1H1, DYNC1I2, DYNC1LI1, DYNC1LI2, DYNC2I1, DYNC2I2, DYNLL1, DYNLL2, DYNLRB1, ECPAS, EEF2, EFHD2, EHD1,
EIF4EBP1, ELAVL1, ELMO1, EML3, ENO1, EPB41L2, ERLIN2, ESYT1, EXOC4, EZR, FANCD2, FANCI, FASN, FBXO30, FBXO38, FGFR1OP2, FIG4, FKBP15, FLNA, FLNB, FLNC, FMNL1, FNTB, FRYL, FUBP1,
G6PD, GAPDH, GCC2, GDI1, GFOD1, GLCCI1, GLMN, GNE, GOLGA2, GPA33, GPHN, GPN1, HDAC1, HDAC2, HDAC6, HECTD1, HERC2, HMGB1, HMMR, HSPD1, HUWE1, IFFO2, IGBP1, ILF3, IPO4,
IPO5, IQGAP1, IQGAP2, IQGAP3, KANK1, KANK2, KDM1A, KEAP1, KIAA1671, KIF5B, KLC4, KNSTRN, KNTC1, KPNB1, LAP3, LASP1, LDHA, LGALS4, LIG4, LTF, LTN1, MAP1B, MAP1S, MAP4K4, MAP7,
MAPK3, MAPK8, MASTL, MCC, MCM3, MINPP1, MOB1A, MOB4, MORC3, MPO, MROH1, MSN, MTPAP, MTREX, MVB12A, MX1, MYH11, MYH14, MYH9, MYL12B, MYL6, MYL6B, MYO1B, MYO1C, MYO1E,
MYO1F, MYO6, NACC1, NADSYN1, NAP1L1, NCKAP1, NEDD4, NEK9, NHSL3, NIPSNAP1, NPM1, NRF1, NTPCR, OFD1, OLA1, OSBP, OXSR1, PAICS, PARK7, PARVG, PBK, PCBP1, PCNA, PDCD10, PDCD6,
PDIA3, PDXK, PFDN2, PFDN5, PFDN6, PFKFB2, PFKL, PFKM, PFKP, PGAM5, PHGDH, PIGR, PIP, PIP4K2C, PKM, PLA2G4A, PLCD3, PLEK2, PLIN3, PLPP1, PLS1, PPFIA1, PPFIA2, PPFIA3, PPIA,
PPIB, PPME1, PPP2CA, PPP2CB, PPP2R1A, PPP2R1B, PPP2R2A, PPP2R2D, PPP2R3B, PPP2R5A, PPP2R5B, PPP2R5C, PPP2R5D, PPP2R5E, PRDX1, PRDX2, PRKAR2A, PRKCA, PRKDC, PROSER2, PRPF31, PRPS2, PRR14L, PSMD13, PTER,
PTPA, PYGB, RAB10, RAB11A, RAB11B, RAB18, RAB5B, RAB5C, RAB7A, RAB8A, RABEP1, RABGEF1, RAC1, RAC2, RACK1, RALA, RALGAPA1, RALGAPB, RAN, RAP1A, RASSF1, RASSF2, RASSF3, RASSF5, RBM7,
RCC2, RCOR1, RCOR3, RSU1, RUFY3, RUVBL2, S100A9, SACK1B, SACK1D, SAV1, SCP2, SEC23A, SEPTIN2, SEPTIN7, SEPTIN9, SERBP1, SERPINB1, SERPINB6, SERTAD4, SET, SGO1, SGTA, SH3GLB2, SIKE1, SKP1,
SLC2A4, SLMAP, SMG1, SNX2, SNX5, SPAG5, SPTAN1, SPTBN1, SRP14, SRP68, SRP72, ST13P4, STARD10, STAT1, STAT3, STK24, STK25, STK3, STK4, STRIP1, STRIP2, STRN, STRN4, SUPT16H, TAB1,
TAGLN2, TALDO1, TAOK1, TCP1, TKFC, TLK1, TLK2, TLN1, TMPO, TNPO1, TP53BP1, TP53I3, TPM3, TPT1, TRADD, TRAF3IP3, TRIM28, TRPS1, TTC39B, UBA1, UBC, UBE2O, UBQLN1, UBXN1, UNC45A,
VAC14, VAPA, VAPB, VBP1, VPS35, VSNL1, WDR11, XPO1, XPO5, XPO7, XPOT, ZCCHC8, ZMYM2, ZMYM3, ZMYM4, ZNF609, ZRANB1, ZW10

Link: http://www.ncbi.nlm.nih.gov/gene/29966
